GO term: intermembrane lipid transfer
Species: Escherichia coli K-12
Database: Gene Ontology annotations
Description: The transport of lipids between membranes in which a lipid molecule is transported through an aqueous phase from the outer leaflet of a donor membrane to the outer leaflet of an acceptor membrane. This process does not require metabolic energy and can be either spontaneous or mediated by lipid transfer proteins (LTPs).
Identifier: GO:0120009
Parent terms: is a lipid transport; is a membrane organization
Child terms with annotated genes: intermembrane phospholipid transfer (7)
Aspect: biological process
Evidence codes: IDA direct assay

Genes annotated directly (2):
- pqiB (intermembrane transport protein PqiB): acts upstream of or within, IDA PMID:28388411
- letB (lipophilic envelope spanning tunnel): acts upstream of or within, IDA PMID:28388411

Further genes annotated to more specific terms (7):
- mlaF (intermembrane phospholipid transport system, ATP binding subunit MlaF)
- mlaB (intermembrane phospholipid transport system protein MlaB)
- mlaE (intermembrane phospholipid transport system, integral membrane subunit MlaE)
- mlaA (intermembrane phospholipid transport system - outer membrane lipoprotein MlaA)
- ompC (outer membrane porin C)
- mlaD (intermembrane phospholipid transport system, substrate binding protein MlaD)
- mlaC (intermembrane phospholipid transport system - periplasmic binding protein)
